GO term: negative regulation of vascular endothelial growth factor signaling pathway
Species: Bos taurus
Database: Gene Ontology annotations
Description: Any process that stops, prevents or reduces the frequency, rate or extent of vascular endothelial growth factor signaling pathway.
Identifier: GO:1900747
Synonyms: down regulation of vascular endothelial growth factor signaling pathway; down regulation of vascular endothelial growth factor signalling pathway; down regulation of VEGF signaling; down regulation of VEGF-activated signaling pathway; down-regulation of vascular endothelial growth factor signaling pathway; down-regulation of vascular endothelial growth factor signalling pathway
Parent terms: is a negative regulation of signal transduction; is a regulation of vascular endothelial growth factor signaling pathway; is a negative regulation of cellular response to vascular endothelial growth factor stimulus
Regulates: negatively regulates vascular endothelial growth factor signaling pathway
Aspect: biological process
Evidence codes: IEA electronic annotation; ISS sequence or structural similarity

Genes annotated directly (1):
- HRG (histidine rich glycoprotein): involved in, IEA; ISS

Genes annotated directly: involved in, IEA (6):
- ANGPT1 (angiopoietin 1)
- CADM4 (cell adhesion molecule 4)
- DAB2IP (DAB2 interacting protein)
- EMILIN1 (elastin microfibril interfacer 1)
- PIK3CB (phosphatidylinositol-4,5-bisphosphate 3-kinase catalytic subunit beta)
- SPRY2 (sprouty RTK signaling antagonist 2)
